Gene set: NOTCH T ALL DOWN WENG
Species: Homo sapiens
Database: SignatureDB (Staudt laboratory)

Genes (18):
DIPK2A, CD247, DOK2, DUSP2, DUSP6, GADD45A, GATA3, PAXBP1, GEM, IKZF1, ITK, KCTD12, LAPTM5, LASP1, PRKD2, PSTPIP1, SOX13, TES
